Organism: Gallus gallus
Source: Gene Ontology annotations
Aspect: molecular function
Evidence codes: IEA electronic annotation

Genes annotated directly: enables, IEA (7):
- PLCH1 (phospholipase C eta 1)
- GDPD2 (glycerophosphodiester phosphodiesterase domain containing 2)
- PLCZ1 (phospholipase C zeta 1)
- PLCG1 (phospholipase C gamma 1)
- PLCH2 (phospholipase C eta 2)
- PLCE1 (phospholipase C epsilon 1)
- PLCB2 (phospholipase C beta 2)

Further genes annotated to more specific terms (21):
- PLCD3 (phospholipase C delta 3)
- PLCG2 (phospholipase C gamma 2)
- RPS6KB1 (ribosomal protein S6 kinase B1)
- SGMS1 (sphingomyelin synthase 1)
- PLCB1 (phospholipase C beta 1)
- GDPD5 (glycerophosphodiester phosphodiesterase domain containing 5)
- A0A8V0YM76
- SMPD1 (sphingomyelin phosphodiesterase 1)
- LOC100857609 (1-phosphatidylinositol-4,5-bisphosphate phosphodiesterase gamma-1-like)
- PLCL1 (phospholipase C like 1)
- A0A8V0X7U0
- PIBPPDD4L (phospholipase C, delta 4)
- PLCG1L (phospholipase C gamma 1 like)
- PLCD4 (phospholipase C delta 4)
- A0A8V0Y0K6
- PHOSPHO1 (phosphoethanolamine/phosphocholine phosphatase)
- GDPD4 (glycerophosphodiester phosphodiesterase domain containing 2)
- PLCL2 (phospholipase C like 2)
- PLCB4 (phospholipase C beta 4)
- A0A8V0X1S7
- PLCD1 (phospholipase C delta 1)

GO term: C-type glycerophospholipase activity
A glycerophospholipase activity that cleaves the first phosphodiester bond between the phosphate and glycerol, producing a mono- or a diacylglycerol, depending on whether the substrate is a lysoglycerophospholipid or a glycerophospholipid.
Identifier: GO:0004629
Synonyms: C-type phospholipase activity; phospholipase C activity
Parent terms: is a glycerophospholipase activity; is a phosphoric diester hydrolase activity
Child terms with annotated genes: phosphatidylinositol-4,5-bisphosphate phospholipase C activity (23); phosphatidylcholine phospholipase C activity (3); lysophospholipase C activity (1); GPI anchor phospholipase C activity (3)
